Organism: Canis lupus familiaris
Source: Gene Ontology annotations
Aspect: cellular component
Evidence codes: IBA biological aspect of ancestor; IEA electronic annotation

Genes annotated directly (1):
- MOCS2 (molybdenum cofactor synthesis 2): part of, IBA; IEA

GO term: molybdopterin adenylyltransferase complex
A heterotetrameric protein complex which adenylates two molecules of the sulfur carrier subunit of the molybdopterin cofactor synthase using ATP as part of molybdopterin cofactor (Moco) biosynthesis. In E. coli the subunits are MoeB and MoaD; in human the subunits are MOCS3 and MOCS2A. Moco biosynthesis and its constituent molecules are evolutionarily conserved.
Identifier: GO:1990133
Synonyms: molybdopterin cofactor (Moco) biosynthesis adenylyltransferase complex; MPT adenylyltransferase complex
Parent terms: is a adenylyltransferase complex; part of cytosol
